# ITP metabolic process

Organism: Drosophila melanogaster
Source: Gene Ontology annotations
Aspect: biological process
Evidence codes: IEA electronic annotation

The chemical reactions and pathways involving ITP, inosine triphosphate.

Genes annotated directly (1):
- Ak3 (Adenylate kinase 3): involved in, IEA

Identifier: GO:0046041
Synonyms: ITP metabolism
Parent terms: is a nucleoside triphosphate metabolic process; is a purine ribonucleotide metabolic process; is a purine ribonucleoside triphosphate metabolic process
